Organism: Homo sapiens
Source: Harmonizome dataset CCLE Cell Line Gene Expression Profiles
Set type: cell line
Association: gene-cell line associations by differential expression of gene across cell lines
Measurement: gene expression by microarray

High expression (478):
C1QTNF7, XCL1, KIR2DS4, KIR2DL1, AHI1, NCR2, KIR2DL3, KIR3DL2, TRAV8-6, NPAS4, CIMAP2, LOC154872, ACTG2, LOC285819, SLFN12, GHRL, ECHDC1, KIR3DL1, NCR3, TRAV20, GZMK, TRAV12-3, IL2, SLC35G3, RAD51D,
CHRNA6, ARPC2, TCP1, SPATA12, ATIC, HORMAD2, CCR8, TRPC3, GVINP1, GPR171, PTGDR2, ACSBG2, KCNMB1, GNLY, MAGEB1, NDST2, PRKCE, LDHAL6B, KRTAP13-1, IKBKE, DYRK3, UNC45B, OXNAD1, TTTY11, ARHGAP10,
CXXC1P1, GPR68, OLIG3, GPR132, TRAV17, PRPF19, SRF, GPR55, BCORP1, GZMM, AHI1-DT, ZSCAN23, LINC00226, DNAJC5B, CD247, TRAV16, MATN4, LOC100507513, MRPL18, LINC00526, DENND1B, KIR2DL4, LPAL2, FCAMR, GPR174,
CRTAM, KLRB1, RPA1, PKD2L2, KRT73, SEMA4D, MIR4500HG, LRIT1, JAML, TTTY12, EOMES, MTFR2, GPR65, SLIRP-OT1, IFNG, MSANTD1, KRT2, RCAN3, LTV1, SLC9C2, CCL5, COX10, STIP1, CXCR3, GP5,
PCARE, LRRC52, TMEM216, MMP9, ZC3HAV1L, FUT2BP, PASK, C20orf204, P2RY10, LOC340074, LOC100130331, PDE6H, CRACR2A, CORO1A, LOC283038, ZNF717, FASLG, SAMD10, CTSW, TRAV13-2, CD6, AKAP5, ICOS, UBASH3A, UBAC2-AS1,
JAKMIP1, GPR15, RRM2, LAG3, LTB, KIF25-AS1, TESPA1, REPS1, CXCL10, PAAF1, TRAC, GTSF1, NBPF3, SLC4A1AP, MCM3, SIM1, CSNK1G2-AS1, HSP90AB1, KIF2B, BTG4, SACM1L, TMEM213, TEKT5, INCENP, SVOPL,
ARHGAP19-SLIT1, IL10, LOC339807, C2CD3, RNF167, UNC13D, KATNA1, TRAF1, LOC100506047, DEFB121, PDE7B, NUP43, CAMK4, SLIT1, GBP5, SLA2, P2RY14, TAP1, DNAAF10, OR10C1, CD96, CHST11, EPM2A, IGSF22, FMO3,
SH2D3C, OBSCN, TMIGD2, GPR183, RASSF5, OMP, PHF19, ADAMDEC1, CENPW, SIRPG, ACOT7, GNGT2, PTPN4, LPA, MAGOH, ATP8A2, PYHIN1, ATP1A4, MRPL16, ARHGAP9, CCR5, RIN3, IL2RG, AKAP3, GZMA,
DYDC1, ASB2, MTMR8, TBC1D5, DENND1C, TNFSF14, ZC3H8, PSMB9, DPH3P1, TAP2, DNAH1, STAB2, CPA5, DBIL5P, IL16, HIC1, TRAV12-2, LAIR2, CD200R1, PTPN7, CCDC174, CD3G, C9orf78, CCR3, HCRT,
GRM7, CCSAP, PRDM2, FGF16, DUSP15, MMP20, PPEF2, LDLRAD4, AIRE, STRA6, PRRT3, NHEG1, ADGRF3, NCAPH2, ACTA2, NINJ2, LIPE, OGN, SUPT7L, IL18RAP, VTA1, CYTH4, SOAT2, ADSL, SP7,
ITK, LIG3, MMP21, FARSB, TMEM203, SNAPC4, CEP19, KRABD1-AS1, PRF1, MIOX, HTR2B, CCR4, CELA3B, TACR3, CLEC12B, ALKBH3, CCR2, RETN, IQCF3, PHF10, LYZL6, CMPK2, TGDS, LPXN, EIF1AY,
ANGPT4, LOC728175, STX11, APOBEC3G, ZNF793, PEX3, PER3P1, CD3D, ZBTB16, TRAV8-3, NDE1, TRBC2, OSGEP, CD3E, ENTPD1, LOC100507600, CLP1, SLC19A4P, IL22RA2, GTF2B, ANKRD55, TEX44, GSX1, PDE7A, SUPT16H,
PUM3, CRYBB2, PPP4R2, GHRLOS, RAB27A, USPL1, SPOCK2, HTR4, PVRIG, LIN28B, RNASEH1, SLC7A13, CALHM6, VPS33A, ESYT2, TATDN2, NKG7, TMOD4, SNRPD3, CEP192, KRT86, IL4, IPCEF1, LRRN3, GIMAP7,
FNDC9, ASF1A, CCDC86, COL18A1-AS1, GRIK1, CEP76, PGLYRP4, PSMB8, IL13, PSMB1, OR8B8, PTPRCAP, WDR64, APOL3, DSC1, SMARCAL1, IRGM, CSF2RB, TNFRSF4, GZMB, SF3B5, ZAP70, RGL4, OTUD4, RFESD,
RLN1, ATP11B, ISY1, RELL2, ICMT-DT, LBX1, SCN2B, MUS81, KLRD1, TRAT1, HNRNPUL2, ITM2A, PNLDC1, IFNK, WT1-AS, LOC283693, HPGDS, CST9, CCDC42, CCDC141, SPATA9, CD2, SV2B, MAPKAPK2, G6PC1,
WAS, RUNX3, CRELD2, PDCD2, LDAH, PDE3B, SH2D1B, BTRC, TBP, GJA8, IL2RB, IL32, CLEC12A, ABI3, SERP2, SHQ1, GHSR, CMAHP, FLJ37035, UNC13C, CREB3L3, LCK, IKZF4, USP4, FAM124B,
GAL3ST4, OMD, TFCP2, KANSL2, SNHG15, NUP107, LOC100128374, RAB33A, TNFSF8, KCNAB2, ARHGAP15, MGAT4A, AHSA1, FAM163A, LOC100507351, RFC2, CA6, TRAF3IP3, SAMD3, PAK3, FGF17, NFKBIE, USP49, SDR9C7, DNAH17,
CACNA1E, CSH1, CBY2, LINC00161, HS3ST3B1, DNAAF6, RGS8, GTF2I, GPR34, FAM162B, GNAT2, CRX, DCTN5, BCL3, GIMAP6, LOC100506207, TNFRSF8, PPIH, SLAMF8, HCST, FOXR1, LOC100506406, TRAV34, GDF10, ILKAP,
DRG1, CCDC116, ZBTB12, CPXCR1, LAT, OSM, XPO6, VRK1, EIPR1, PSD4, NOLC1, GRPEL1, ACSL6, DOK2, XRCC5, PCLAF, FAS, THEMIS, LINC00852, STAT4, SH2D2A, POLR2G, NSUN5P1, PGBDF, TBC1D10C,
AIP, CES3, TRBV24-1

Low expression (125):
CUEDC2, FBXL15, CLEC16A, KDELR2, SLC39A9, ZNF57, ZBTB22, PIAS3, SIAH1, STUB1, LOC643072, JKAMP, NME4, ARHGAP12, SNX8, IFNGR2, PCDH15, TOPORS, PGAP6, FAM135A, TAS2R50, NFIX, BRPF3, CASK, APLP2,
SPATA31G1, TMED1, SCFD1, HACL2, MXI1, SUN1, LOC100130502, RB1, BCL2L2, ITFG1, ZDHHC9, RAC1, CST8, KIF5B, ZFAND5, FLJ22184, PALS1, YPEL5, HIF1A, RBIS, CLOCK, MEIS2, SLC25A1, LTK, CFL2,
SAMD8, GMFB, ZMYND15, ZBTB4, FCSK, TM9SF1, TSPAN14, SAT2, SCRN1, NDST1, CHMP5, TRAPPC6B, RNF130, ALS2, SLC41A1, GPT2, SHTN1, LHFPL2, B4GALT2, LRRC73, TRAV21, PIR, PCDHB18P, MAFK, TRIM8,
ATP6V0C, KLHL9, WDSUB1, RANBP17, SMG5, WDFY3-AS2, SFXN3, KDELR1, TMEM53, UBE2R2, MVB12A, TEKT2, METRN, NPTN, KCTD3, MPG, TRAF7, FAM177A1, CDC42BPB, DDIT4L, WIZ, ZYG11B, GET4, MBIP, XPR1,
ADGRA3, PCYT1B, SEC23A, RRAGB, CNN3, FCHO2, SLC38A6, COQ2, ROM1, CNIH1, RAPH1, PLP2, UNC13B, ERLIN2, ANGPTL8, SPG21, PGAP1, SHOC2, CDH13, TRIO, RDH11, GOLPH3, MTFR1, DSTYK, AXIN1

Set: HUT78
A immortal human blood cell line cell that has the characteristics: Human cell line derived from T cell of a patient with Sezary syndrome. Producing IL-2. TKG0375(Deposited from Tohoku Univ.). (Cell Line Ontology, CLO_0051010)
